Gene list: CHMP7
Species: Homo sapiens
Database: Harmonizome dataset Pathway Commons Protein-Protein Interactions
Description: charged multivesicular body protein 7.  (NCBI Entrez Gene Database, 91782)
Link: http://www.ncbi.nlm.nih.gov/gene/91782
Set type: interacting protein
Association: protein-protein associations from low-throughput or high-throughput protein-protein interaction data
Measurement: association by data aggregation

Genes (12):
- CHMP5 (charged multivesicular body protein 5)
- NRF1 (nuclear respiratory factor 1)
- PAFAH1B3 (platelet activating factor acetylhydrolase 1b catalytic subunit 3)
- PPIA (peptidylprolyl isomerase A)
- RPS27A (ribosomal protein S27a)
- UBA52 (ubiquitin A-52 residue ribosomal protein fusion product 1)
- UBB (ubiquitin B)
- UBC (ubiquitin C)
- USP8 (ubiquitin specific peptidase 8)
- VPS4A (vacuolar protein sorting 4 homolog A)
- VPS4B (vacuolar protein sorting 4 homolog B)
- VTA1 (vesicle trafficking 1)
